GOBP_POSITIVE_REGULATION_OF_MONOCYTE_CHEMOTAXIS
Mus musculus, MSigDB 2026.2.Mm, GO biological process

positive regulation of monocyte chemotaxis

Exact source: GO:0090026

Members (23):
- Fpr2 (formyl peptide receptor 2)
- Aif1 (allograft inflammatory factor 1)
- Serpine1 (serine (or cysteine) peptidase inhibitor, clade E, member 1)
- Ccr2 (C-C motif chemokine receptor 2)
- App (amyloid beta precursor protein)
- Creb3 (cAMP responsive element binding protein 3)
- Cx3cr1 (C-X3-C motif chemokine receptor 1)
- Cxcl12 (C-X-C motif chemokine ligand 12)
- Ccr1 (C-C motif chemokine receptor 1)
- Ccl5 (C-C motif chemokine ligand 5)
- Lgmn (legumain)
- Ccl1 (C-C motif chemokine ligand 1)
- Tnfsf18 (tumor necrosis factor (ligand) superfamily, member 18)
- Cxcl17 (C-X-C motif chemokine ligand 17)
- Pla2g7 (phospholipase A2, group VII (platelet-activating factor acetylhydrolase, plasma))
- S100a14 (S100 calcium binding protein A14)
- Ccr1l1 (C-C motif chemokine receptor 1 like 1)
- Mospd2 (motile sperm domain containing 2)
- Defb25 (defensin beta 25)
- Hmgb1 (high mobility group box 1)
- Ano6 (anoctamin 6)
- Ccl2 (C-C motif chemokine ligand 2)
- Cxcl10 (C-X-C motif chemokine ligand 10)
